# Ikaros complex

Organism: Homo sapiens
Source: Harmonizome dataset CORUM Protein Complexes
Set type: protein complex
Association: protein-protein complex associations from curated complexes
Measurement: association by literature curation

Genes (12):
CHD4, HDAC1, HDAC2, IKZF1, IKZF2, IKZF3, RBBP4, SMARCA4, SMARCC1, SMARCD1, SMARCD2, SMARCD3

Link: http://mips.helmholtz-muenchen.de/genre/proj/corum/complexdetails.html?id=582
